Organism: Homo sapiens
Source: GenCC gene-disease validity submissions

Genes (2):
- GJA1 (gap junction protein alpha 1): supportive (autosomal dominant, Orphanet) PMID:23951358
- ANKH (ANKH inorganic pyrophosphate transport regulator): supportive (autosomal dominant, Orphanet) PMID:11326272 PMID:11326338

Disease: craniometaphyseal dysplasia
Identifier: MONDO:0015465
